# JUN kinase kinase kinase activity

Organism: Gallus gallus
Source: Gene Ontology annotations
Aspect: molecular function
Evidence codes: IBA biological aspect of ancestor; IEA electronic annotation

Catalysis of the reaction: JNKK + ATP = JNKK phosphate + ADP. This reaction is the phosphorylation and activation of JUN kinase kinases (JNKKs).

Genes annotated directly (3):
- MLK4 (mixed lineage kinase 4): enables, IBA
- LRRK2 (leucine rich repeat kinase 2): enables, IBA; IEA
- MAP3K5 (mitogen-activated protein kinase kinase kinase 5): enables, IEA

Identifier: GO:0004706
Synonyms: JNKKK
Parent terms: is a MAP kinase kinase kinase activity
